# amino acid metabolic disorder

Organism: Xenopus laevis
Source: Alliance of Genome Resources disease annotations
Evidence codes: IEA electronic annotation

An inherited metabolic disorder that is characterized by impaired synthesis and degradation of amino acids.

Associated genes (32):
- asl.L (argininosuccinate lyase L homeolog): implicated via orthology, IEA based on ASL (Hsa)
- ivd.S (isovaleryl-CoA dehydrogenase S homeolog): implicated via orthology, IEA based on IVD (Hsa)
- gamt.S (guanidinoacetate N-methyltransferase S homeolog): implicated via orthology, IEA based on GAMT (Hsa)
- agxt2.S (alanine--glyoxylate aminotransferase 2 S homeolog): implicated via orthology, IEA based on AGXT2 (Hsa)
- pccb.L (propionyl-CoA carboxylase subunit beta L homeolog): implicated via orthology, IEA based on PCCB (Hsa)
- gamt.L (guanidinoacetate N-methyltransferase L homeolog): implicated via orthology, IEA based on GAMT (Hsa)
- nags.S (N-acetylglutamate synthase S homeolog): implicated via orthology, IEA based on NAGS (Hsa)
- pcca.L (propionyl-CoA carboxylase subunit alpha L homeolog): implicated via orthology, IEA based on PCCA (Hsa)
- cth.L (cystathionine gamma-lyase L homeolog): implicated via orthology, IEA based on CTH (Hsa)
- cth.S (cystathionine gamma-lyase S homeolog): implicated via orthology, IEA based on CTH (Hsa)
- aldh6a1.S (aldehyde dehydrogenase 6 family member A1 S homeolog): implicated via orthology, IEA based on ALDH6A1 (Hsa)
- ivd.L (isovaleryl-CoA dehydrogenase L homeolog): implicated via orthology, IEA based on IVD (Hsa)
- phgdh.L (phosphoglycerate dehydrogenase L homeolog): implicated via orthology, IEA based on PHGDH (Hsa)
- acy1.S (aminoacylase 1, gene 1 S homeolog): implicated via orthology, IEA based on ACY1 (Hsa)
- gls.S (glutaminase S homeolog): implicated via orthology, IEA based on GLS (Hsa)
- pccb.S (propionyl-CoA carboxylase subunit beta S homeolog): implicated via orthology, IEA based on PCCB (Hsa)
- prodh.L (proline dehydrogenase (oxidase) 1 L homeolog): implicated via orthology, IEA based on PRODH (Hsa)
- nags.L (N-acetylglutamate synthase L homeolog): implicated via orthology, IEA based on NAGS (Hsa)
- gcsh.L (glycine cleavage system protein H (aminomethyl carrier) L homeolog): marker via orthology, IEA based on GCSH (Hsa)
- aldh6a1.L (aldehyde dehydrogenase 6 family member A1 L homeolog): implicated via orthology, IEA based on ALDH6A1 (Hsa)
- mcee.S (methylmalonyl-CoA epimerase S homeolog): implicated via orthology, IEA based on MCEE (Hsa)
- gls.L (glutaminase L homeolog): implicated via orthology, IEA based on GLS (Hsa)
- acadsb.L (acyl-CoA dehydrogenase short/branched chain L homeolog): implicated via orthology, IEA based on ACADSB (Hsa)
- gstz1.L (glutathione S-transferase zeta 1 L homeolog): implicated via orthology, IEA based on GSTZ1 (Hsa)
- oplah.L (5-oxoprolinase, ATP-hydrolysing L homeolog): implicated via orthology, IEA based on OPLAH (Hsa)
- phgdh.S (phosphoglycerate dehydrogenase S homeolog): implicated via orthology, IEA based on PHGDH (Hsa)
- acad8.L (acyl-CoA dehydrogenase family member 8 L homeolog): implicated via orthology, IEA based on ACAD8 (Hsa)
- nat8l.S (N-acetyltransferase 8 like S homeolog): implicated via orthology, IEA based on ASPNAT (Hsa)
- hmgcl.S (3-hydroxy-3-methylglutaryl-CoA lyase S homeolog): implicated via orthology, IEA based on HMGCL (Hsa)
- nat8l.L (N-acetyltransferase 8 like L homeolog): implicated via orthology, IEA based on ASPNAT (Hsa)
- agxt2.L (alanine--glyoxylate aminotransferase 2 L homeolog): implicated via orthology, IEA based on AGXT2 (Hsa)
- slc25a15.2.L (solute carrier family 25 member 15, gene 2 L homeolog): implicated via orthology, IEA based on SLC25A15 (Hsa)

Further genes annotated to more specific terms (224):
slc6a9.S, slc25a1.L, otc.S, idh2.S, qdpr.L, cxcr4.L, mitf.S, gpr143.S, btd.L, slc6a9.L, bloc1s5.L, ahcy.L, dhtkd1.L, slc6a19.S, slc45a2.L, lmbrd1.L, tyr.S, kit.S, l2hgdh.L, slc22a5.L, mthfr.S, mtr.L, serac1.L, mmut.S, snai2.S,
bloc1s3.L, sucla2.L, adsl.S, gclc.L, ogdh.L, uroc1.L, dnajc12.L, gclc.S, acat1.L, opa3.S, ddc.L, bckdhb.L, slc25a13.L, hal.2.L, shmt2.L, gldc.L, glul.L, cps1.L, dtnbp1.S, hps4.L, ccl5.S, ahcy.S, acsf3.S, tyrp1.S, pts.S,
nfe2l2.S, bloc1s6.S, slc3a1.L, gpr143.L, aldh5a1.L, gpt2.L, htra2.S, mc1r.L, etfb.L, tyrp1.L, rab27a.L, mlph.S, cbs.L, cps1.S, auh.S, suox.S, ggt1.L, sardh.L, slc7a7.L, qdpr.S, mlph.L, mitf.L, abat.S, slc24a5.S, cpn1.L,
ggt1.S, rab27a.S, ass1.L, lrmda.L, mccc2.L, mmadhc.S, hcfc1.S, maoa.L, arg1.L, tyr.L, slc1a1.S, acad9.S, mmab.L, ap3b1.L, cxcr4.S, dph1.L, hcfc1.L, slc7a9.L, maoa.S, ca2.S, slc25a1.S, auh.L, idh2.L, bckdha.L, slc25a13.S,
dph2.L, amt.S, dnajc19.L, mat1a.S, ccl5.L, pah.S, lyst.L, sugct.L, timm50.S, ass1p.S, dbt.S, amt.L, hpd.S, hibch.L, slc6a8.L, psat1.S, gss.L, echs1.L, psph.L, aldh5a1.S, hgd.L, slc6a19.L, hpd.L, bckdha.S, etfa.L,
dnajc12.S, shmt2.S, bckdk.L, prdx1.S, etfa.S, tat.L, tdo2.L, hal.2.S, pcbd1.L, glul.S, dld.L, slc7a7.S, hlcs.L, dct.L, pah.L, cacna1f.L, myo5a.S, slc6a8.S, adk.S, ca2.L, mmadhc.L, mccc1.S, mc1r.S, bckdhb.S, hps5.L,
clpb.L, dbt.L, aldh4a1.L, abat.L, slc7a9.S, ap3d1.S, mmaa.L, oca2.L, dtnbp1.L, dld.S, slc1a1.L, thap11.S, tafazzin.L, ogdh.S, mthfr.L, dph5.S, acsf3.L, pts.L, slc24a5.L, kit.L, thap11.L, ppm1k.L, bckdk.S, aass.L, dmgdh.L,
sucla2.S, bola3.S, hibch.S, hps3.L, gpt2.S, mccc2.S, psat1.L, tat.S, cbs.S, mat1a.L, ap3d1.L, acat1.S, opa3.L, hps6.L, aass.S, myo5a.L, cpn1.S, prdx1.L, snai2.L, hal.L, pepd.S, gatm.L, nfe2l2.L, hps1.S, ppm1k.S,
kynu.L, ddc.S, timm50.L, pepd.L, slc6a8l.L, pcbd1.S, bloc1s6.L, gch1.L, suox.L, adsl.L, gatm.S, gch1.S, mtrr.L, psph.S, fah.L, d2hgdh.S, slc6a8l.S, dcxr.L, fah.S, bcat2.L, gcdh.L, gldc.S, mmachc.L, etfdh.L

Identifier: DOID:9252
Synonyms: amino acid metabolism, inborn error; amino acid metabolism, inborn errors; Amino Acid Metabolism, Inherited Disorders; Congenital Amino Acidopathy; inborn amino acid metabolism disorders; inborn amino acidopathies
Parent terms: is a inherited metabolic disorder
Child terms with annotated genes: hypermethioninemia (5); 2-hydroxyglutaric aciduria (6); serine deficiency (6); methylmalonic aciduria and homocystinuria type cblG (1); adenylosuccinase lyase deficiency (2); cerebral creatine deficiency syndrome (8); organic acidemia (41); GABA aminotransferase deficiency (2); succinic semialdehyde dehydrogenase deficiency (2); gamma-amino butyric acid metabolism disorder (4); multiple acyl-CoA dehydrogenase deficiency (4); lysinuric protein intolerance (2); dicarboxylic aminoaciduria (2); Brunner syndrome (2); 3-hydroxyisobutryl-CoA hydrolase deficiency (2); CASGID syndrome (2); diphthamide deficiency syndrome (3); mitochondrial short-chain enoyl-CoA hydratase 1 deficiency (1); 3-hydroxy-3-methylglutaryl-CoA lyase deficiency (1); neurodevelopmental disorder with spastic paraplegia and microcephaly (2); neurodevelopmental disorder with cardiomyopathy, spasticity, and brain abnormalities (2); congenital glutamine deficiency (2); developmental and epileptic encephalopathy 116 (2); immunodeficiency, developmental delay, and hypohomocysteinemia (2); mitochondrial DNA depletion syndrome 5 (2); hyperprolinemia (2); glutathione synthetase deficiency (1); tetrahydrobiopterin (BH4)-deficient hyperphenylalaninemia (8); oxoglutarate dehydrogenase deficiency (2); dimethylglycine dehydrogenase deficiency (1); aromatic L-amino acid decarboxylase deficiency (2); branched-chain keto acid dehydrogenase kinase deficiency (2); cystathioninuria (2); gamma-glutamyl transpeptidase deficiency (2); pentosuria (1); isolated sulfite oxidase deficiency (2); 2-aminoadipic 2-oxoadipic aciduria (1); prolidase deficiency (2); carboxypeptidase N deficiency (2); congenital nonspherocytic hemolytic anemia 7 (2); familial hypertryptophanemia (1); nuclear type mitochondrial complex I deficiency 20 (1); hydroxykynureninuria (1); sarcosinemia (1); Hartnup disease (2); systemic primary carnitine deficiency disease (1); propionic acidemia (3); beta-ketothiolase deficiency (2); isovaleric acidemia (2); multiple carboxylase deficiency (2); Albinism (46); Valinemia (1); Glutaric Aciduria (2); homocystinuria (16); histidine metabolism disease (4); cystinuria (3); urea cycle disorder (17); glycine encephalopathy (7); maple syrup urine disease (10); alkaptonuria (1)
